Organism: Homo sapiens
Source: Harmonizome dataset HMDB Metabolites of Enzymes
Set type: metabolite
Association: protein-metabolite associations by manual literature curation
Measurement: association by literature curation

Genes (34):
- APOA1 (apolipoprotein A1)
- APOA4 (apolipoprotein A4)
- APOA5 (apolipoprotein A5)
- APOB (apolipoprotein B)
- APOC3 (apolipoprotein C3)
- APOE (apolipoprotein E)
- CD36 (CD36 molecule (CD36 blood group))
- CEL (carboxyl ester lipase)
- CES1 (carboxylesterase 1)
- CETP (cholesteryl ester transfer protein)
- CPT1A (carnitine palmitoyltransferase 1A)
- CPT1B (carnitine palmitoyltransferase 1B)
- CPT2 (carnitine palmitoyltransferase 2)
- DGAT1 (diacylglycerol O-acyltransferase 1)
- DGAT2 (diacylglycerol O-acyltransferase 2)
- LIPA (lipase A, lysosomal acid type)
- LIPC (lipase C, hepatic type)
- LIPE (lipase E, hormone sensitive type)
- LIPF (lipase F, gastric type)
- LIPG (lipase G, endothelial type)
- LPL (lipoprotein lipase)
- MGLL (monoglyceride lipase)
- MOGAT1 (monoacylglycerol O-acyltransferase 1)
- MOGAT2 (monoacylglycerol O-acyltransferase 2)
- MOGAT3 (monoacylglycerol O-acyltransferase 3)
- MTTP (microsomal triglyceride transfer protein)
- P4HB (prolyl 4-hydroxylase subunit beta)
- PLB1 (phospholipase B1)
- PNLIP (pancreatic lipase)
- PNLIPRP1 (pancreatic lipase related protein 1)
- PNLIPRP2 (pancreatic lipase related protein 2 (gene/pseudogene))
- PNPLA3 (patatin like domain 3, 1-acylglycerol-3-phosphate O-acyltransferase)
- PNPLA4 (patatin like domain 4, phospholipase and triacylglycerol lipase)
- SLC27A1 (solute carrier family 27 member 1)

Gene list: TG(16:0/22:4(7Z,10Z,13Z,16Z)/20:2n6)
Link: http://www.hmdb.ca/metabolites/HMDB44432
